# PcG protein complex

Organism: Arabidopsis thaliana
Source: Gene Ontology annotations
Aspect: cellular component
Evidence codes: IDA direct assay; IEA electronic annotation

A chromatin-associated multiprotein complex containing Polycomb Group proteins. In Drosophila, Polycomb group proteins are involved in the long-term maintenance of gene repression, and PcG protein complexes associate with Polycomb group response elements (PREs) in target genes to regulate higher-order chromatin structure.

Genes annotated directly (4):
- VEL1 (vernalization5/VIN3-like protein): part of, IDA PMID:18854416
- CLF (SET domain-containing protein): part of, IEA
- MEA (SET domain-containing protein): part of, IEA
- SWN (SET domain-containing protein): part of, IEA

Further genes annotated to more specific terms (11):
- AT5G40340 (Tudor/PWWP/MBT superfamily protein)
- AT3G09670 (Tudor/PWWP/MBT superfamily protein)
- FVE (Transducin family protein / WD-40 repeat family protein)
- AT3G27860 (Tudor/PWWP/MBT superfamily protein)
- AT5G02950 (Tudor/PWWP/MBT superfamily protein)
- RING1A (RING 1A)
- NFC5 (nucleosome/chromatin assembly factor group C5)
- AT3G63270 (nuclease)
- RING1B (RING 1B)
- AT5G27650 (Tudor/PWWP/MBT superfamily protein)
- AT3G05430 (Tudor/PWWP/MBT superfamily protein)

Identifier: GO:0031519
Synonyms: Polycomb Group protein complex
Parent terms: is a nuclear protein-containing complex
Child terms with annotated genes: ESC/E(Z) complex (9); PRC1 complex (3)
